SHOX (SHOX homeobox)
Homo sapiens, ChEA3 tissue library, skin

Content: genes co-expressed with the factor in samples of this tissue

Co-expressed genes (300):
GDPGP1 LLNLF-187D8.1 TRIM72 RP4-569D19.5 BTBD7P1 PCDHB1 CRB1 PDE11A GCM1 CNR2 DPP6 MMACHC SLC25A48 CACNA1A MYO3B LRRC37A RPS2P45 SUZ12P1 CDKL1 PPIL6 SULT1A1 MS4A10 HTATSF1P1 SIX3 SCUBE1
CTC1 PGBD4 HMGN1P14 AFMID MIR9-1HG RPS3AP46 PCNX2 KLLN CD3G ZNF66 LRRC4C SLC26A4 ADRB1 ZNF333 ZNF688 GBP1P1 SYT12 GPR35 RP5-928E24.4 CSF2RA AMER3 NIFKP4 EMX2 HIF3A FAM110D
HES7 AC008686.1 CELF5 RP11-354K4.1 PPM1N TMC5 RP5-994D16.11 ALG14 C16orf54 ARID3A ANKS4B TRIM41 SFI1 CNDP1 SPATA4 PTGIR CELF4 KCNJ3 SYCP3 SLC60A2P1 CFAP157 PIGX GPLD1 ZNF414 RP11-44M6.3
EFR3B HINT3 HNF1B TBR1 RHD ARHGAP44 RP11-451G4.2 MTHFD2P1 ZNF578 CACNA1D AC091493.1 ABC7-42418200C9.1 LMO3 CTD-2062F14.2 USF1 SERAC1 U2AF1L4 RP4-655C5.7 IGHVIII-67-3 IGHVIII-26-1 RP11-413N13.1 CTD-3216D2.4 RP11-468N14.8 IGHVII-67-1 REXO1L9P
USP9YP16 CTD-2057D4.2 AC010518.3 RP11-529J17.5 RP11-1437A8.2 NMTRS-TGA3-1 RP11-395E19.5 RP11-76H14.5 AC005042.1 AC006499.9 AC008622.1 AC009121.1 AC011380.1 AC012363.1 AC016734.1 AC018902.1 AC022210.1 AC026449.1 AC055866.1 AC063956.1 AC063956.2 AC069499.1 AC073130.2 AC104581.1 AC105009.1
AL138751.1 AL158839.1 AL162426.1 AL356135.1 AP001888.1 CH17-184J24.2 CH17-184J24.3 CH17-184J24.4 CH17-220P3.1 CH17-220P3.2 CH17-220P3.3 CR759815.1 CR847794.1 CT476828.15 CT476828.7 CT476828.8 GU182339.6 GU182343.5 GU182351.11 GU182354.3 GU182354.5 GU182358.3 IGHD1-1 IGHD1-14 IGHD1-20
IGHD1-26 IGHD1-7 IGHD1OR15-1A IGHD1OR15-1B IGHD2-21 IGHD4-11 IGHD4-17 IGHD4-23 IGHD4-4 IGHD4OR15-4A IGHD4OR15-4B IGHD5-12 IGHD5-18 IGHD5-24 IGHD5-5 IGHD5OR15-5A IGHD5OR15-5B IGHD6-13 IGHD6-19 IGHD6-25 IGHD6-6 IGHD7-27 IGHV1OR16-2 IGHVIII-22-2 REXO1L10P
RP1-66C13.2 RP11-145M9.2 RP11-147B8.3 RP11-157B13.10 RP11-23E10.5 RP11-324E6.8 RP11-32B5.4 RP11-483E23.12 RP11-536P16.11 RP6-166C19.17 RP6-166C19.18 RP6-166C19.20 RP6-166C19.23 SPDYE13 TRBD1 TRDD1 TRDD2 TRDD3 USP9YP24 VN1R105P WI2-1043J20.1 XXBAC-BCX105G6.11 RP11-586K12.5 TRIM60P10Y IGHD3OR15-3A
IGHD3OR15-3B ELOCP12 ELOCP6 RP11-726G23.8 ELOCP10 ELOCP34 DNAJC19P2 RAB9AP5 AL049872.1 AC008641.1 GU182352.6 GU182338.2 RP11-598G2.1 USP9YP33 NUP210P2 RP11-5K16.3 RP1-81D8.6 AC006445.1 AC010518.2 IGLV3-31 UBDP1 RP11-93O17.2 LL22NC03-102D1.16 RP11-373F14.1 SLC25A1P2
IGHVIII-67-2 TSPY16P RP11-27G13.5 IGLVVII-41-1 TSPY23P IGLVI-42 GNG5P1 AC137675.1 KRT18P53 GU182353.5 WI2-2221J1.1 IGHVIII-25-1 CH17-223I5.10 RP11-536C10.22 RP11-147B8.2 RP11-144A16.5 RP11-373F14.2 AC017019.1 IGHVIII-5-1 XXBAC-B33L19.10 AC007967.2 GU182343.7 USP9YP35 RP1-37N7.7 RP11-475F14.1
AC009892.2 AC098784.1 AC126407.1 AC137527.2 AL135842.1 RP11-586K12.7 RP11-317O24.3 RP11-536C10.17 AC010154.2 CTC-281M20.3 IGHVII-65-1 RPS28P1 RP11-284H12.1 RP11-856M7.7 RP4-608O15.4 MRPS18BP1 RP11-507A3.1 TRAPPC2P8 ZNF268 LA16C-60G3.5 TSPY24P RP11-269M20.2 AC005176.3 RP11-5C23.4 YWHAEP2
RP11-677O4.5 AL133475.1 TSPY14P IGHD2OR15-2A IGHD2OR15-2B IGHVII-53-1 PNPLA4P1 RP11-390C19.1 RP11-272G22.1 USP9YP12 ZNF320 KRTAP9-10P ELOCP9 CT476828.1 CT476828.10 CT476828.12 CT476828.13 CT476828.14 CT476828.16 CT476828.17 CT476828.18 CT476828.19 CT476828.2 CT476828.23 CT476828.24
